# mitotic DNA replication checkpoint signaling

Organism: Mus musculus
Source: Gene Ontology annotations
Aspect: biological process
Evidence codes: IBA biological aspect of ancestor; IEA electronic annotation; IMP mutant phenotype; ISO sequence orthology; ISS sequence or structural similarity

A signal transduction process that contributes to a mitotic DNA replication checkpoint.

Genes annotated directly (5):
- Clspn (claspin): involved in, IBA; IEA; ISO
- Donson (downstream neighbor of SON): involved in, ISS; IEA; ISO
- Nae1 (NEDD8 activating enzyme E1 subunit 1): involved in, IEA; ISO
- Ticrr (TOPBP1-interacting checkpoint and replication regulator): involved in, IEA; ISS; IBA
- Zfp830 (zinc finger protein 830): involved in, IMP PMID:21191184; IBA

Genes annotated directly: involved in, IBA (4):
Hus1b Hus1 Rad17 Topbp1

Identifier: GO:0033314
Synonyms: mitotic cell cycle DNA replication checkpoint; mitotic DNA replication checkpoint; S-M checkpoint; S-M DNA replication checkpoint; signal transduction involved in S-M checkpoint
Parent terms: is a DNA replication checkpoint signaling; is a mitotic DNA integrity checkpoint signaling; is a mitotic G2/M transition checkpoint
